Myeloid Progenitor (MOP) - Bone Marrow
Homo sapiens, Enrichr library HuBMAP ASCTplusB augmented 2022

Set type: marker genes of a cell type
Resource: https://hubmapconsortium.github.io/ccf-asct-reporter/

Genes (104):
- ACP3 (acid phosphatase 3)
- ADAP1 (ArfGAP with dual PH domains 1)
- ADGRE1 (adhesion G protein-coupled receptor E1)
- AOAH (acyloxyacyl hydrolase)
- AP5B1 (adaptor related protein complex 5 subunit beta 1)
- APOBR (apolipoprotein B receptor)
- ARHGAP30 (Rho GTPase activating protein 30)
- ARHGEF11 (Rho guanine nucleotide exchange factor 11)
- ATOSB (atos homolog B)
- ATXN7L3 (ataxin 7 like 3)
- BBC3 (BCL2 binding component 3)
- BRPF3 (bromodomain and PHD finger containing 3)
- CACNA2D4 (calcium voltage-gated channel auxiliary subunit alpha2delta 4)
- CBX4 (chromobox 4)
- CD93 (CD93 molecule)
- CEBPB (CCAAT enhancer binding protein beta)
- CHMP4B (charged multivesicular body protein 4B)
- CLEC12A (C-type lectin domain family 12 member A)
- CTSH (cathepsin H)
- CTSZ (cathepsin Z)
- CYBB (cytochrome b-245 beta chain)
- DENND1C (DENN domain containing 1C)
- DNAJB2 (DnaJ heat shock protein family (Hsp40) member B2)
- DOK2 (docking protein 2)
- DTX4 (deltex E3 ubiquitin ligase 4)
- EHBP1L1 (EH domain binding protein 1 like 1)
- ELL (elongation factor for RNA polymerase II)
- FGD3 (FYVE, RhoGEF and PH domain containing 3)
- FGR (FGR proto-oncogene, Src family tyrosine kinase)
- FRAT1 (FRAT regulator of Wnt signaling pathway 1)
- FYB1 (FYN binding protein 1)
- GABARAPL1 (GABA type A receptor associated protein like 1)
- GPR132 (G protein-coupled receptor 132)
- HAL (histidine ammonia-lyase)
- HCK (HCK proto-oncogene, Src family tyrosine kinase)
- HRH2 (histamine receptor H2)
- IL10RA (interleukin 10 receptor subunit alpha)
- INPPL1 (inositol polyphosphate phosphatase like 1)
- IQSEC1 (IQ motif and Sec7 domain ArfGEF 1)
- IRF8 (interferon regulatory factor 8)
- ITGAL (integrin subunit alpha L)
- ITGAM (integrin subunit alpha M)
- ITPRIP (inositol 1,4,5-trisphosphate receptor interacting protein)
- KLF4 (KLF transcription factor 4)
- LILRB2 (leukocyte immunoglobulin like receptor B2)
- LRRC25 (leucine rich repeat containing 25)
- LSM14B (LSM family member 14B)
- MAPK7 (mitogen-activated protein kinase 7)
- MGAT4B (alpha-1,3-mannosyl-glycoprotein 4-beta-N-acetylglucosaminyltransferase B)
- MIDN (midnolin)
- MNDA (myeloid cell nuclear differentiation antigen)
- MPEG1 (macrophage expressed 1)
- MYO1F (myosin IF)
- NACC1 (nucleus accumbens associated 1)
- NCF1 (neutrophil cytosolic factor 1)
- NCF2 (neutrophil cytosolic factor 2)
- NOD2 (nucleotide binding oligomerization domain containing 2)
- OTULINL (OTU deubiquitinase with linear linkage specificity like)
- PBX2 (PBX homeobox 2)
- PDE1B (phosphodiesterase 1B)
- PFKFB3 (6-phosphofructo-2-kinase/fructose-2,6-biphosphatase 3)
- PGAP6 (post-GPI attachment to proteins 6)
- PIK3AP1 (phosphoinositide-3-kinase adaptor protein 1)
- PIK3CG (phosphatidylinositol-4,5-bisphosphate 3-kinase catalytic subunit gamma)
- PIK3R5 (phosphoinositide-3-kinase regulatory subunit 5)
- PLEC (plectin)
- POFUT2 (protein O-fucosyltransferase 2)
- PPP1R12C (protein phosphatase 1 regulatory subunit 12C)
- PRKACA (protein kinase cAMP-activated catalytic subunit alpha)
- PSTPIP1 (proline-serine-threonine phosphatase interacting protein 1)
- RAB35 (RAB35, member RAS oncogene family)
- RAPGEF1 (Rap guanine nucleotide exchange factor 1)
- RARA (retinoic acid receptor alpha)
- RXRA (retinoid X receptor alpha)
- SBNO2 (strawberry notch homolog 2)
- SFMBT2 (Scm like with four mbt domains 2)
- SH3BP1 (SH3 domain binding protein 1)
- SH3BP5L (SH3 binding domain protein 5 like)
- SIGLEC9 (sialic acid binding Ig like lectin 9)
- SKI (SKI proto-oncogene)
- SLC30A1 (solute carrier family 30 member 1)
- SLC45A4 (solute carrier family 45 member 4)
- SMPD1 (sphingomyelin phosphodiesterase 1)
- SNX18 (sorting nexin 18)
- SPI1 (Spi-1 proto-oncogene)
- ST14 (ST14 transmembrane serine protease matriptase)
- STX11 (syntaxin 11)
- TADA2B (transcriptional adaptor 2B)
- TGFB1 (transforming growth factor beta 1)
- TLR2 (toll like receptor 2)
- TP53INP2 (tumor protein p53 inducible nuclear protein 2)
- TRAPPC14 (trafficking protein particle complex subunit 14)
- TRPM2 (transient receptor potential cation channel subfamily M member 2)
- TYROBP (transmembrane immune signaling adaptor TYROBP)
- UPF1 (UPF1 RNA helicase and ATPase)
- VASP (vasodilator stimulated phosphoprotein)
- VEGFA (vascular endothelial growth factor A)
- WAS (WASP actin nucleation promoting factor)
- WDFY4 (WDFY family member 4)
- ZBTB7A (zinc finger and BTB domain containing 7A)
- ZBTB7B (zinc finger and BTB domain containing 7B)
- ZC3H12A (zinc finger CCCH-type containing 12A)
- ZDHHC18 (zDHHC palmitoyltransferase 18)
- ZNF787 (zinc finger protein 787)
